Organism: Homo sapiens
Source: DGIdb

Targets (41):
- MSH6 (mutS homolog 6): JAX-CKB, PharmGKB
- KCNQ1 (potassium voltage-gated channel subfamily Q member 1): PharmGKB
- BCL2 (BCL2 apoptosis regulator): ClearityFoundationBiomarkers, NCI
- PTGS2 (prostaglandin-endoperoxide synthase 2): PharmGKB
- BRAF (B-Raf proto-oncogene, serine/threonine kinase): CIViC, JAX-CKB
- MT1A (metallothionein 1A): PharmGKB
- BRCA1 (BRCA1 DNA repair associated): CIViC, ClearityFoundationBiomarkers
- XRCC3 (X-ray repair cross complementing 3): PharmGKB
- CXCL10 (C-X-C motif chemokine ligand 10): NCI
- PMS2 (PMS1 homolog 2, mismatch repair system component): JAX-CKB
- KRAS (KRas proto-oncogene, GTPase): CIViC, PharmGKB
- PARD3B (par-3 family cell polarity regulator beta): PharmGKB
- FOXC2 (forkhead box C2): CIViC
- IGF2BP2 (insulin like growth factor 2 mRNA binding protein 2): PharmGKB
- GCKR (glucokinase regulator): PharmGKB
- ABL1 (ABL proto-oncogene 1, non-receptor tyrosine kinase): NCI
- PTEN (phosphatase and tensin homolog): JAX-CKB
- ATM (ATM serine/threonine kinase): JAX-CKB
- MTHFR (methylenetetrahydrofolate reductase): NCI
- SELE (selectin E): PharmGKB
- BAX (BCL2 associated X, apoptosis regulator): NCI
- FGFR2 (fibroblast growth factor receptor 2): JAX-CKB
- ABCC5 (ATP binding cassette subfamily C member 5): PharmGKB
- GSTP1 (glutathione S-transferase pi 1): NCI
- DPYD (dihydropyrimidine dehydrogenase): NCI
- ABCC1 (ATP binding cassette subfamily C member 1 (ABCC1 blood group)): PharmGKB
- CD274 (CD274 molecule): JAX-CKB
- KLC3 (kinesin light chain 3): PharmGKB
- MSH2 (mutS homolog 2): JAX-CKB
- PIK3CA (phosphatidylinositol-4,5-bisphosphate 3-kinase catalytic subunit alpha): JAX-CKB
- MLH1 (mutL homolog 1): JAX-CKB
- DKK1 (dickkopf Wnt signaling pathway inhibitor 1): CIViC
- CSMD1 (CUB and Sushi multiple domains 1): PharmGKB
- GNA13 (G protein subunit alpha 13): PharmGKB
- ATP7A (ATPase copper transporting alpha): NCI
- MGAT4A (alpha-1,3-mannosyl-glycoprotein 4-beta-N-acetylglucosaminyltransferase A): PharmGKB
- ATP7B (ATPase copper transporting beta): NCI
- TP53 (tumor protein p53): CIViC, PharmGKB
- ABCC2 (ATP binding cassette subfamily C member 2): PharmGKB
- ZEB1 (zinc finger E-box binding homeobox 1): CIViC
- PIN1 (peptidylprolyl cis/trans isomerase, NIMA-interacting 1): PharmGKB

Compound: OXALIPLATIN
